Disease: intellectual disability, autosomal dominant 16
Species: Homo sapiens
Database: GenCC gene-disease validity submissions
Identifier: MONDO:0013821

Genes (1):
- SMARCA4 (SWI/SNF related BAF chromatin remodeling complex subunit ATPase 4): strong (autosomal dominant, Ambry Genetics); strong (autosomal dominant, Labcorp Genetics (formerly Invitae)) PMID:22426308 PMID:23637025; definitive (autosomal dominant, G2P) PMID:24700502 PMID:30973214
